Organism: Homo sapiens
Source: ChEA3 tissue library, pancreas
Content: genes co-expressed with the factor in samples of this tissue

Co-expressed genes (300):
VAC14, HGH1, ARMC6, CTU2, GPR137, MCRS1, MEN1, IFRD2, PRMT7, CHMP1A, FANCG, DAGLB, ACD, PKN3, SMPD4, TAF6L, RRP9, FPGS, MAF1, ZMYND19, VARS1, BOP1, CAD, ADISSP, ADRM1,
TSPAN4, CAPNS1, ZNF408, NDUFV1, PYCR3, DDX56, SPINDOC, PUF60, NAT10, NOC4L, FANCA, TOMM40, TPRA1, RRP7A, THOP1, SDHAP3, TUBB4B, RPS6KA4, FOXRED1, SCYL1, DUS3L, SPOUT1, CIZ1, C19orf47, DDX49,
SART1, MCM5, CPNE1, CATSPERZ, GRWD1, PPP5C, GPS1, MYBL2, TPD52L2, SH3BP5L, SARS2, EEFSEC, TSPAN17, DYSF, SRM, CDT1, GRK6P1, DDX39A, MED22, WDR46, SMYD5, ZC3H18, RAB1B, FLOT2, IPO4,
PRPF6, PHF19, NOP56P1, TRAF2, HDGF, SUV39H1, CYC1, BAG6, FLII, TRIP6, RANGAP1, ABHD17AP1, RBM42, CLN6, SF3B4, DYNC2I2, BAK1, TROAP, POLRMTP1, ANKS6, CORO1B, C19orf33, PPP1R14BP3, BORCS8-MEF2B, TUBA1C,
RP5-1099D15.1, ATAD3A, CCDC22, USP21, SNRPB, RPS6KB2, ERAL1, TXNRD2, AC112497.1, EDC4, SYDE1, PFN1P1, EIF6, TRMT61A, GTF2H4, KISS1, PPP1CA, DHX37, GRK6, NPRL3, MTG2, TEAD4, SHC1, PPM1F, RPUSD1,
GTF3C5, PLK1, SF1, DXO, OTUB1, ERCC2, PPP1R14B, CCDC102A, POLA2, EHD1, DHX16, CPNE2, RPS5P2, EIF4A1P5, MCM2, NELFB, RP11-85G20.2, TK1, TFE3, GTPBP6, NDOR1, TMCO6, TM4SF19-DYNLT2B, PPAN, DNPEP,
NOL6, RPL29P7, RELA, VSTM1, SRRT, TCOF1, SMG9, TMEM161A, H2AX, ENTREP3, AC004231.7, TBL3, NLRX1, MON1A, KRT8P22, BOK, PTDSS2, NSUN5, RPL8, POC1A, ELAC2, MAPKAPK3, SLC5A6, FOSL1, KRT18P19,
GRINA, THOC6, CTC-232H10.1, XRCC3, PACSIN3, ATP6V0A4, LHX2, DDX54, TM4SF19, MYBBP1A, NCAPH2, GMEB2, MAP3K14, KRT18P10, ARAF, CARS2, AKT1, RPS16P9, CCDC86, BYSL, NUP188, MMS19, PPRC1, NECAB3, RIPOR1,
RP1-186E20.1, CDC25B, EHMT2, FDX1P1, ACAD9, KRT8P13, GSS, TIMCCP1, ESPL1, DDX41, WDR4, UCKL1, TP53, ORAI1, AKT1S1, ADAM15, WDR62, OSTF1P1, AD000091.3, CCHCR1, C11orf68, RPL12P14, RAVER1, ZNF282, MLST8,
GALNS, HSPA9P1, KCTD17, MEPCE, DDX12P, CLMB, TAB1, RP5-1057J7.1, DPP3, RP11-309L24.6, RNF166, CNPPD1, SLC27A4, RP11-22B23.1, MRPL4, DPH2, NUP93, RBM14, SF3A2, PTGES2, SDHA, KCNS1, MRPL38, DHX38, GPX1P2,
RELT, KRT8P49, HNRNPA1P34, IFITM9P, CDAN1, BAP1, BRD9, SMARCD1, PTPA, FARSA, FASTKD4, RPL37P6, SLC25A10, FAM53A, TTC31, SIGMAR1, ARMC7, RPSAP14, TKFC, CENPO, NCLN, UBQLN4P1, RAB35, QPCTL, SNX8,
MARVELD1, CNN2P1, ZNF574, RUVBL2, XRCC6P2, ZNF142, LBX2, PTBP1, HMGA1P1, C19orf48P, HSF1, POLD2, HYAL3, TBC1D10B, XAB2, TUBB6, SAMD1, RPAP1, THAP4, STIP1P3, SUGP1, SNRPA, ENTR1, POLR2J4, LRRC14

Transcription factor: E2F4 (E2F transcription factor 4)
